Organism: Gallus gallus
Source: Gene Ontology annotations
Aspect: biological process
Evidence codes: IBA biological aspect of ancestor; IEA electronic annotation

Genes annotated directly (3):
- ATP1B1 (ATPase Na+/K+ transporting subunit beta 1): involved in, IEA
- ATP1B3 (ATPase Na+/K+ transporting subunit beta 3): involved in, IEA
- FXYD6 (FXYD domain containing ion transport regulator 6): involved in, IBA

GO term: positive regulation of sodium ion export across plasma membrane
Any process that activates or increases the frequency, rate or extent of sodium ion export across the plasma membrane.
Identifier: GO:1903278
Synonyms: positive regulation of sodium ion export from cell; up regulation of sodium ion export from cell; up-regulation of sodium ion export from cell; upregulation of sodium ion export from cell
Parent terms: is a positive regulation of sodium ion transmembrane transport; is a regulation of sodium ion export across plasma membrane
Regulates: positively regulates sodium ion export across plasma membrane
